Organism: Mus musculus
Source: miEAA, GO Annotations indirect mature

microRNAs (54):
- mmu-miR-3075-5p
- mmu-miR-669d-5p
- mmu-miR-3090-5p
- mmu-miR-34b-5p
- mmu-miR-467f
- mmu-miR-466e-3p
- mmu-miR-3102-3p
- mmu-miR-875-5p
- mmu-miR-133a-3p
- mmu-miR-342-3p
- mmu-miR-1a-3p
- mmu-miR-124-3p
- mmu-miR-1949
- mmu-miR-466n-3p
- mmu-miR-3065-5p
- mmu-miR-362-3p
- mmu-miR-29a-3p
- mmu-miR-345-5p
- mmu-miR-181a-5p
- mmu-miR-29b-3p
- mmu-miR-467g
- mmu-miR-223-3p
- mmu-miR-5135
- mmu-miR-329-3p
- mmu-miR-9-5p
- mmu-miR-129-5p
- mmu-miR-541-5p
- mmu-miR-466i-3p
- mmu-miR-155-5p
- mmu-miR-378a-3p
- mmu-miR-1968-5p
- mmu-miR-466a-3p
- mmu-miR-490-5p
- mmu-miR-18a-5p
- mmu-miR-1905
- mmu-miR-362-5p
- mmu-miR-30e-5p
- mmu-miR-297b-3p
- mmu-miR-324-3p
- mmu-miR-31-5p
- mmu-miR-466d-3p
- mmu-miR-503-5p
- mmu-miR-1953
- mmu-miR-15a-5p
- mmu-miR-203-3p
- mmu-miR-26a-5p
- mmu-miR-669m-3p
- mmu-miR-425-5p
- mmu-miR-377-3p
- mmu-miR-494-3p
- mmu-miR-26b-5p
- mmu-miR-136-5p
- mmu-miR-346-3p
- mmu-miR-340-5p

microRNA set: androgen receptor signaling pathway (GO:0030521)
